PMC7673140-41467 2020 19575 MOESM4 ESM.xlsx-Data S1c-List Of 1682 Genes Differentially Regulated By GLI1 FDR 0 1 GLI1
Homo sapiens, Enrichr library Rummagene transcription factors

Study: PMC7673140
Set type: gene sets mined from supplementary tables of open-access papers
Resource: https://rummagene.com/

Genes (1061):
ABCA3 ABCC2 ABHD14B ABRACL ACCS ACE2 ACVRL1 ACYP1 ADA ADAM11 ADAMTS2 ADAMTS20 ADAT2 ADCK5 ADGRG2 ADHFE1 ADM2 ADORA2A AEBP2 AFF4 AGA AKAP8 ALDH1L2 ALDH3A1 ALG5
AMHR2 ANK1 ANKRD29 ANKRD61 ANKRD7 ANKUB1 ANXA7 AP1M2 AP1S1 APBA1 APC2 APLN APOBEC3B APOBEC3D APOBEC3F APOBEC3G APOBEC3H AREL1 ARFGAP3 ARFGEF2 ARHGAP5 ARHGEF11 ARHGEF18 ARID1A ARL13B
ARL2 ARMCX2 ARMCX5-GPRASP2 ARNT2 ARRDC3 ARRDC4 ARSG ART5 ASAH1 ASNS ASS1 ASXL2 ATF3 ATN1 ATP2A1 ATP5MC1 ATP5MF ATP5PO ATP7A ATP8A1 ATP8B4 ATRAID ATXN1L AVIL B4GALT5
B4GALT6 B9D1 BACH2 BATF3 BAZ1A BAZ2A BBS4 BEND6 BEST1 BHLHE40 BICC1 BLOC1S1 BMP5 BMP8A BMP8B BMS1 BOC BPTF BRD1 BRF1 BRMS1L BROX BRPF1 BSCL2 BSG
BTG2 C5 CA12 CA2 CALCOCO1 CAMK2D CAMKV CAPN15 CARMIL1 CATSPER2 CATSPER3 CAV3 CBLB CBLN3 CBR3 CCDC102A CCDC167 CCDC7 CCDC9B CCNB1IP1 CCNB3 CCNG2 CD207 CD2AP CD47
CD81 CD9 CDC14A CDC50A CDH23 CDH8 CDK12 CEL CELF2 CELF4 CEMIP2 CEP128 CEP85L CERKL CERS4 CFAP300 CHADL CHAF1A CHODL CHRDL1 CHST15 CHSY3 CIAO1 CIC CIDEB
CITED1 CKLF CKMT1A CKMT1B CKS1B CKS2 CLCN4 CLCN5 CLDN1 CLEC16A CLGN CLIC4 CLIP4 CLYBL CMC2 CMYA5 CNIH4 CNKSR1 CNN2 CNNM1 CNOT3 CNPY1 CNTNAP3 CNTNAP3B CNTNAP3C
COL12A1 COL25A1 COL26A1 COLGALT2 COMMD3 COMTD1 COX11 COX6A1 COX7A2 COX7A2P2 COX7B COXFA4 CPNE8 CPPED1 CPVL CR2 CRYZL1 CSRP1 CTBS CTCF CTDP1 CTH CUL3 CXCR4 CXXC4
CYB5A CYP1A1 CYP39A1 DAPK1 DAPK3 DCP1B DDIT4 DDR2 DDX42 DDX6 DEPTOR DERL3 DGAT2 DHPS DHRS3 DIDO1 DIPK1A DIPK2A DKK1 DLEU7 DLG5 DLL4 DMPK DNAJB2 DNAJC25
DNAJC25-GNG10 DNAJC4 DNAJC5 DNALI1 DNPEP DPH6 DPP7 DPY19L1 DPY19L4 DPYD DRAM2 DUSP4 DUSP9 DYNC1H1 DYNC1LI2 E2F5 EAPP EBAG9 ECEL1 EDC4 EDEM1 EDNRA EFNA3 EFR3A EGFR
EGLN2 EID2B EIF4EBP1 EIF4G1 ELFN2 ELOA ELOVL6 ELP4 ENG ENO4 EOGT EP300 EPHA2 EPHA5 EPHB1 EPHB3 ERH ERI1 ERMARD ERMP1 ESS2 ETV2 EXOC3L1 FAM151B FAM168B
FAM174B FAM193A FAM3C FAM53C FASN FASTKD5 FBXL19 FBXO33 FGFR4 FHIT FIZ1 FKBP1B FLII FN3KRP FNDC4 FNDC8 FOXB1 FOXC1 FOXI3 FOXK2 FOXM1 FOXN4 FPGT FPGT-TNNI3K FRMD3
FRS2 FSD2 FSTL1 FTH1 FUBP3 FUOM FZR1 GAB2 GAB3 GAB4 GAD1 GAL GALNT16 GALNT18 GALNT7 GALNTL6 GAPDHS GBF1 GCHFR GCLC GDF6 GDF9 GFPT2 GGH GHR
GINS1 GLA GLB1L2 GLI1 GLRB GLTP GNAZ GNB1 GNG10 GPAT4 GPATCH4 GPC6 GPR162 GPR27 GPR39 GPR50 GPRASP2 GPX1 GPX8 GRIK4 GSKIP GSTO1 GTSE1 GUCY1A2 GYPC
H1-3 H6PD HADH HCFC1 HCN3 HDLBP HECTD1 HECTD3 HERC6 HES6 HEXIM1 HHIP HIC2 HIF1A HIP1 HIPK1 HLX HOOK1 HOXA11 HOXA4 HOXA7 HOXB5 HOXB6 HOXB9 HPD
HPGD HSD17B11 HSD17B12 HSD17B8 HSF2BP HSPA1L HSPB1 HTR7 HTRA1 HTRA3 HYKK IAH1 IBA57 IFI27 IFI27L1 IFI27L2 IFITM10 IFRD1 IGDCC4 IGFBP2 IGSF11 IGSF9 IKZF4 IL23A ILRUN
IMMP2L IMPA2 INPP5K IQCE IRAK4 ISG20 ISM2 ITGAV ITGB4 IVNS1ABP IZUMO4 JAG2 JMY KAT6A KAT6B KCNJ11 KCNK13 KCTD12 KCTD21 KDM2A KDM4D KDM4E KDM4F KHDC1 KHDC1L
KIF1A KIF4A KIF4B KIF5B KIT KLC1 KLHL15 KLHL21 KLHL26 KLHL32 KLRG2 KMT5A LAMA1 LAMP3 LAMTOR4 LAPTM4B LARGE2 LCN15 LEAP2 LEPR LGALS3BP LGI3 LIG4 LIMS1 LIPA
LMBRD1 LMNB2 LONRF1 LOX LOXL4 LPAR3 LRFN3 LRIF1 LRP12 LRP4 LRP8 LRRC75A LRRC8A LRRC8B LSM14B LSM2 LSM4 LSMEM1 LURAP1L LYG1 LYPD1 LYPD6 LYPLA1 LYRM1 MAFB
MAK MAML1 MAN1A1 MAN1C1 MAP1A MAP1S MAP4K4 MAP6 MAPK1IP1L MAPK7 MBP MCEE MCL1 MCM3 MCM5 MCM6 MCOLN3 MCUB MDFIC MDK MDP1 MEGF11 MESP1 METAP1 METRNL
METTL25B MFN2 MFSD2B MGAT4A MGRN1 MGST2 MGST3 MIB2 MIDEAS MIP MKNK2 MKRN1 MKRN4P MLH3 MLLT1 MLXIPL MMD MMP14 MMP15 MMP16 MOB3B MON1A MPP1 MPPED2 MRPL13
MRPL48 MRTFB MSC MSI2 MSS51 MTF1 MTOR MYCL MYCLP1 MYD88 MYH14 MYH9 MYO3A MYO5B NAA30 NAA38 NACC1 NAXE NCAM1 NCAM2 NCAPD2 NCDN NDUFA11 NDUFA7 NDUFAF5
NDUFB5 NDUFS4 NEB NEBL NEK8 NES NEUROG2 NFIX NFKB1 NIPSNAP3A NIPSNAP3B NIT2 NKAP NKX2-4 NKX3-1 NLRC4 NLRC5 NOL4 NOL6 NOP9 NOS2 NOTUM NOVA2 NPDC1 NPM3
NPNT NPTX1 NQO1 NR0B1 NR1H2 NR2F1 NR2F2 NR3C1 NRDE2 NSD1 NSF NT5C1B NT5C1B-RDH14 NT5M NTN4 NTPCR NUDT19 NUDT2 NUP50 NUP62CL OGDHL OLIG2 ORMDL3 OSGEPL1 OST4
OSTC OXLD1 P4HA1 PAFAH1B1 PAN2 PAQR5 PAQR8 PAQR9 PARM1 PARP8 PATZ1 PAX1 PBK PBXIP1 PCDH17 PCDH19 PCDH7 PCK2 PCLAF PCMTD2 PDE1B PDIA2 PDIK1L PDLIM3 PECR
PEG10 PELI1 PEX2 PFDN4 PFN2 PHAX PHLDA2 PHLPP2 PHRF1 PIAS4 PIGY PIK3IP1 PINK1 PIP5K1C PIR PITHD1 PITPNC1 PITX3 PLAC8 PLAGL2 PLCL1 PLCXD2 PLEKHM1 PLEKHM2 PLGRKT
PLIN4 PLLP PLPBP PLPP5 PLXNA2 PMF1 PMF1-BGLAP PNMA3 PNMT PNP POLI POLR1A POLR1D POLR2A POLR2G POLR3G POM121 POM121B POM121C PON2 PORCN POU5F1 POU5F1B PPA2 PPARD
PPM1F PPP1R14A PPP1R1A PPP4R3A PPRC1 PPT1 PRDM10 PRDM11 PRDM5 PRDM8 PRDX4 PREX1 PRMT3 PRORP PRPF6 PRPS1 PRPS2 PRR15 PRR5L PRRT2 PSAT1 PSMB9 PSMD10 PSPH PTBP2
PTDSS1 PTPN21 PURA PYCR1 PYURF RAB11FIP3 RAB39B RABEP2 RANGAP1 RASGEF1B RBM44 RBMX RBX1 RC3H1 RCAN2 RCC2 RCOR1 RDH11 REEP1 RET REXO1 REXO5 RFESD RFX3 RFX7
RGS10 RGS16 RGS17 RGS20 RMDN2 RMI1 RNF121 RNF139 RNF144A RNF157 RNF168 RNF6 ROR1 RPA3 RPL21 RPL39 RPL9 RPP25L RPRD2 RPRML RPS13 RPS14 RPS16 RPS18 RPS21
RPS27A RPS29 RPS3A RPS5 RPS6 RPS7 RRP1B RSL24D1 RSPH14 RSPH4A RSPO1 RSRP1 RTL5 RTN1 RTN4RL1 RUSC1 S100A13 S100A4 S1PR2 SACK1H SAFB SAFB2 SAMD15 SAMD4B SAMD5
SAT1 SBSPON SCAF1 SCAF8 SCD SCHIP1 SCUBE1 SDHAF3 SEC23A SECISBP2L SEL1L3 SELENOM SEMA3C SESN1 SETBP1 SETD1A SETD2 SF3A1 SFRP5 SFXN5 SGCE SGPP2 SH2B3 SH2D2A SH3BP5L
SH3D19 SHCBP1 SHISA3 SHISA8 SHISAL2B SHROOM2 SIAE SIGIRR SKA2 SKI SLC11A2 SLC12A5 SLC12A8 SLC15A3 SLC16A14 SLC22A4 SLC24A4 SLC27A2 SLC29A2 SLC2A13 SLC30A8 SLC33A2 SLC35G2 SLC37A4 SLC38A6
SLC39A9 SLC40A1 SLC43A1 SLC45A4 SLC4A4 SLC66A3 SLC6A11 SLCO4A1 SLFNL1 SLITRK5 SMCHD1 SMCR8 SMG5 SMG6 SMIM19 SNAI1 SNN SNPH SNRK SNRPD2 SNRPG SNRPGP15 SNX10 SNX17 SNX6
SOBP SOX15 SOX21 SP4 SPA17 SPATA1 SPATA17 SPATA9 SPEN SPHK2 SPRYD4 SPTSSA SRCAP SRI SSBP2 SSR3 SSR4 ST3GAL5 ST6GAL1 STEAP1 STEAP1B STEAP3 STING1 STK31 STKLD1
STX11 STX16 STX8 STXBP5 SULF2 SUMF2 SUN1 SUPT5H SUPT6H SURF6 SYCP2L SYCP3 SYK SYNGR1 SYNM SYT2 SYT3 SYTL1 SYTL5 TACC1 TACC3 TAF1 TAF1L TARS3 TASOR2
TBX3 TBXAS1 TCEAL3 TCEAL5 TCF24 TCIM TCTN1 TCTN3 TEAD2 TECPR2 TENT5C TET3 TEX30 TFB1M THRB THUMPD1 TIGD3 TIGD4 TIMP2 TJP1 TLE4 TLE6 TM2D1 TMBIM6 TMC5
TMEM106B TMEM108 TMEM126A TMEM126B TMEM138 TMEM14B TMEM14C TMEM14DP TMEM14EP TMEM158 TMEM171 TMEM205 TMEM218 TMEM229A TMEM250 TMEM256 TMEM258 TMEM266 TMEM267 TMEM33 TMEM37 TMEM42 TMEM74B TMEM80 TMSB10
TMTC4 TMUB2 TNC TNFAIP8 TNFRSF10A TNFRSF10B TNFRSF10C TNFRSF10D TNFRSF21 TNFSF9 TNNI3K TNRC6A TRABD2B TRAFD1 TRDMT1 TRIM26 TRIM28 TRIM41 TRIM45 TRPC3 TRPV2 TRPV4 TSC22D3 TSHZ1 TSLIG3B
TSPAN18 TUG1 TULP4 TYSND1 UBAP2 UBASH3B UBE2B UBE2O UBE2T UBR3 UCP2 UFSP1 ULK1 UMAD1 UNG UPF1 UPF2 UPP1 UQCC2 VASP VDAC1 VEGFA VEGFC VLDLR VPS18
VPS26C VWA5A WASHC2A WASHC2C WDR1 WDR82 WIPF3 WIZ WNK1 WNT10B WRNIP1 XPNPEP3 XPR1 YIF1A YLPM1 YTHDF3 YWHAQ ZBTB1 ZBTB4 ZBTB43 ZC3H4 ZCCHC14 ZDHHC23 ZER1 ZFAT
ZFP41 ZMAT3 ZNF112 ZNF124 ZNF136 ZNF146 ZNF235 ZNF24 ZNF25 ZNF277 ZNF280D ZNF316 ZNF32 ZNF324 ZNF324B ZNF367 ZNF407 ZNF423 ZNF449 ZNF486 ZNF506 ZNF512B ZNF597 ZNF608 ZNF668
ZNF670 ZNF679 ZNF707 ZNF722 ZNF735 ZNF787 ZNF790 ZSCAN5A ZSCAN5B ZSCAN5C ZSCAN5DP
